Organism: Homo sapiens
Source: Harmonizome dataset GeneRIF Biological Term Annotations
Set type: biological term
Association: gene-biological term associations from literature-supported statements describing functions of genes
Measurement: association by literature curation

Genes (115):
A2M, ACADM, ACADS, AGXT, AHCY, AKAP5, ALB, APEX1, APOA1, APOC1, APOH, AS3MT, ATP1A2, ATP6V0D1, ATP6V0D2, B2M, BRCA1, CBS, CHRNA4, CHRNB2, CKM, CLCN5, CNR1, COL17A1, COL3A1,
COMT, CRYAA, CRYAB, CRYBB1, CRYGD, CSNK2A1, CYP2C8, DEFA1B, DMD, EGF, EPO, ESRRG, ETFA, F8, FCGR1A, FXN, FXYD1, GCDH, GLUD1, GLUD2, GSTA4, GUCA2A, HBB, HBE1, HCN2,
HES1, HLA-E, HPX, HSF1, HSPA1A, HSPA6, HSPB8, HTR1A, HYPK, IER5, IL10, IL6, INS, JUN, KIT, LCN2, LRRK2, LTA4H, MAPK8, MAPT, MICA, MIR27A, MLKL, NCSTN, NDUFS3,
NQO2, NT5C3A, ORM2, PAH, PARK7, PARP1, PIM1, POLG, PRKACA, PRKAR1A, PRKCE, PRTN3, PTPRT, RAD52, RCVRN, RHO, RNASE3, RPA1, RSPO3, RYR2, SELL, SELP, SELPLG, SERPINA6, SERPINI1,
SLC6A4, SNCA, SOD1, TACR1, TARDBP, TOMM40, TP73, TRPA1, TRPM8, TRPV1, TRPV4, UGT1A9, UNG, UTRN, WNK1

Gene set: thermal
